# type III neuroblast

Organism: Drosophila melanogaster
Source: FlyBase phenotype annotations (phenotypic class, or the anatomical structure affected)

Neuroblast that divides symmetrically to increase neuroblast numbers before generating neurons. They arise from a spatiotemporal conversion of classical self-renewing stem cells (type I neuroblasts).

Genes whose perturbation gives this phenotype (1):
- ato (atonal): ato<1> (third instar larval stage) PMID:29576424

Identifier: FBbt:00047992
Synonyms: symmetrically-amplifying neuroblast
Parent terms: is a neuroblast
